NONHSAG025361
Homo sapiens, miEAA, NPInter mature

microRNAs (12):
hsa-miR-362-5p hsa-miR-500b-5p hsa-miR-5688 hsa-miR-30d-3p hsa-miR-216a-3p hsa-miR-30e-3p hsa-miR-30b-3p hsa-miR-144-3p hsa-miR-495-3p hsa-miR-27b-3p hsa-miR-3681-3p hsa-miR-193b-3p
